Organism: Homo sapiens
Source: Human Phenotype Ontology gene annotations

Genes with this phenotype in their diseases (5):
- WNT10A (Wnt family member 10A): odonto-onycho-dermal dysplasia (OMIM:257980, 1/3)
- GJA5 (gap junction protein alpha 5): chromosome 1q21.1 deletion syndrome (OMIM:612474, 1/21)
- GJA8 (gap junction protein alpha 8): chromosome 1q21.1 deletion syndrome (OMIM:612474, 1/21)
- GJA1 (gap junction protein alpha 1): autosomal dominant palmoplantar keratoderma and congenital alopecia (OMIM:104100, 1/1)
- DSP (desmoplakin): arrhythmogenic cardiomyopathy with wooly hair and keratoderma (OMIM:605676, 1/2)

Phenotype: Palmoplantar erythema
Redness of the skin of the palm of the hand and the sole of the foot caused by hyperemia of the capillaries in the lower layers of the skin.
Identifier: HP:0025493
Parent terms: is a Erythema
